Structure: Optix-expressing compartment of the outer optic anlage
Species: Drosophila melanogaster
Database: Alliance of Genome Resources curated wild-type expression
Description: Subset of the neuroepithelium of the larval outer optic anlage that expresses Optix. There are two symmetrical regions per outer optic anlage, distinct from the regions that express Vsx1. Neurons of the Optix-expressing lineage form much of the medulla and part of the lamina. Cells from this compartment do not migrate across the clearly-defined regional boundaries.
Identifier: FBbt:00047465
Parent terms: is a larval optic lobe compartment; part of larval outer optic anlage

Genes expressed here (1):
- Optix (optix): (early third instar larval stage, immunohistochemistry) PMID:25074684; (late third instar larval stage, immunohistochemistry) PMID:25074684; 6 more
